Phenotype: cell size: decreased (ethanol)
Species: Saccharomyces cerevisiae S288C
Database: Saccharomyces Genome Database phenotype annotations
Parent terms: is a cell size: decreased

Genes whose perturbation gives this phenotype (1):
- FAR1 (cyclin-dependent protein serine/threonine kinase inhibiting protein FAR1): repressible, classical genetics PMID:15520229
